lupus nephritis
Homo sapiens, Rat Genome Database disease ontology annotations

A glomerulonephritis that is characterized by inflammation of the kidneys resulting from systemic lupus erythematosus.

Identifier: DOID:0080162
Synonyms: Lupus Glomerulonephritides; Lupus Glomerulonephritis; Lupus Nephritides; SLE nephritis; Systemic Lupus Erythematosus with Nephritis
Parent terms: is a nephritis; is a glomerulonephritis; is a systemic lupus erythematosus
Evidence codes: EXP inferred from experiment; IAGP association of genotype and phenotype; IDA direct assay; IEP expression pattern; IMP mutant phenotype; ISO sequence orthology

Genes annotated directly (54):
- PDCD1 (programmed cell death 1): IAGP PMID:15352422; IAGP PMID:15934088 | onset, ISO PMID:21041733
- SERPING1 (serpin family G member 1): EXP from CTD PMID:4014294
- SELL (selectin L): ISO PMID:20512127
- C3 (complement C3): EXP from CTD PMID:31182691; IEP PMID:21888025
- OTUB1 (OTU deubiquitinase, ubiquitin aldehyde binding 1): IEP PMID:22279542
- TLR9 (toll like receptor 9): IAGP PMID:20497632; IEP PMID:19578108; ISO PMID:23467932 | severity, ISO PMID:17469139 | treatment, ISO PMID:21127878
- FCGR2B (Fc gamma receptor IIb): ISO PMID:15681388
- IL17A (interleukin 17A): treatment, ISO PMID:25129462
- KLKB1 (kallikrein B1): susceptibility, IAGP PMID:19307730
- CRP (C-reactive protein): IAGP PMID:17596285; IDA PMID:15692982; IDA PMID:18852001
- FCGR3B (Fc gamma receptor IIIb): EXP from CTD PMID:16482158
- TNF (tumor necrosis factor): IEP PMID:7750940
- HLA-DRB1 (major histocompatibility complex, class II, DR beta 1): susceptibility, IAGP PMID:12651073
- EGF (epidermal growth factor): IEP PMID:21354048
- TNFRSF1A (TNF receptor superfamily member 1A): IEP PMID:10906156 | severity, ISO PMID:19201910
- CD40 (CD40 molecule): treatment, ISO PMID:18566369; ISO PMID:19265127; ISO PMID:23799000
- SNRPE (small nuclear ribonucleoprotein polypeptide E): treatment, IDA PMID:15494537
- TLR7 (toll like receptor 7): ISO PMID:19944565
- JAK1 (Janus kinase 1): EXP from CTD PMID:31182691
- APOC3 (apolipoprotein C3): IEP PMID:17957542
- CSF1 (colony stimulating factor 1): IEP PMID:17659436; ISO PMID:21885670
- IL18 (interleukin 18): ISO PMID:20980973
- MPO (myeloperoxidase): susceptibility, IAGP PMID:17896805
- VCAM1 (vascular cell adhesion molecule 1): severity, IEP PMID:22788914
- IFNG (interferon gamma): EXP from CTD PMID:31182691; IDA PMID:29925830; IEP PMID:22764573
- MBL2 (mannose binding lectin 2): disease progression, IAGP PMID:24850777
- TNFRSF1B (TNF receptor superfamily member 1B): treatment, IDA PMID:22846145; ISO PMID:22674120
- NR3C1 (nuclear receptor subfamily 3 group C member 1): IEP PMID:17880936; ISO PMID:21509671
- CFB (complement factor B): IEP PMID:21893562; ISO PMID:10623824; ISO PMID:3183062
- AGER (advanced glycosylation end-product specific receptor): IAGP PMID:22513366
- COL1A1 (collagen type I alpha 1 chain): IEP PMID:21354048; ISO PMID:7700025; ISO PMID:7723234
- MMP2 (matrix metallopeptidase 2): EXP from CTD PMID:22479529
- STAT1 (signal transducer and activator of transcription 1): EXP from CTD PMID:31182691
- CCR1 (C-C motif chemokine receptor 1): disease progression, ISO PMID:15153561
- HLA-DQA1 (major histocompatibility complex, class II, DQ alpha 1): IAGP PMID:12651073 | susceptibility, IAGP PMID:12651073
- FCGR3A (Fc gamma receptor IIIa): susceptibility, IAGP PMID:17596285
- MMP9 (matrix metallopeptidase 9): EXP from CTD PMID:22479529
- MTOR (mechanistic target of rapamycin kinase): ISO PMID:17283580
- FAS (Fas cell surface death receptor): EXP from CTD PMID:33632240
- CCL3 (C-C motif chemokine ligand 3): ISO PMID:18187931
- STAT6 (signal transducer and activator of transcription 6): disease progression, ISO PMID:12874250
- STAT4 (signal transducer and activator of transcription 4): ISO PMID:20980973
- MIR125A (microRNA 125a): ISO PMID:30972208
- TNFRSF11B (TNF receptor superfamily member 11b): IEP PMID:21691937
- CCL2 (C-C motif chemokine ligand 2): severity, IEP PMID:8558841 | susceptibility, IAGP PMID:15188361
- FCGR2A (Fc gamma receptor IIa): IAGP PMID:15004265
- CTLA4 (cytotoxic T-lymphocyte associated protein 4): IDA PMID:15146424
- MUC20 (mucin 20, cell surface associated): ISO PMID:14565953
- IL1B (interleukin 1 beta): ISO PMID:20410215; ISO PMID:21641991
- IL1RN (interleukin 1 receptor antagonist): resistance, IEP PMID:20538031
- ITGAM (integrin subunit alpha M): IAGP PMID:21719445
- CLU (clusterin): ISO PMID:9546356
- CD40LG (CD40 ligand): IEP PMID:20726330; ISO PMID:11751940 | treatment, IDA PMID:15693003; IMP PMID:12632425; ISO PMID:13130474
- CFH (complement factor H): IAGP PMID:22171659

Shown not to apply (2):
- CRP : no association, IDA PMID:20039408
- TLR9 : no association, IAGP PMID:22787315
